# normal protein farnesyltransferase activity

Organism: Schizosaccharomyces pombe
Source: PomBase single-locus phenotype annotations

A molecular function phenotype in which the observed rate of a protein farnesyltransferase activity is normal (i.e. indistinguishable from wild type).

Genes whose perturbation gives this phenotype (1):
- cwg2 (geranylgeranyltransferase type 1 beta subunit Cwg2): cwg2-1 (amino_acid_mutation, Not assayed or wild type, Enzyme assay data) PMID:8262067

Identifier: FYPO:0004642
Parent terms: is a normal catalytic activity
